Transcription factor: HSF5 (heat shock transcription factor 5)
Species: Homo sapiens
Database: ChEA3 tissue library, skin
Content: genes co-expressed with the factor in samples of this tissue

Co-expressed genes (300):
AC016831.3 RP11-149P14.1 MTND1P18 RP11-1E11.2 SMR3A RP11-33E15.1 OR6D1P ZACNP1 MTCO1P9 OR4C3 AC006335.10 OR13C4 RP11-118G23.4 OR52N5 RP11-505K1.1 C3P1 MTATP6P4 HOXB1 BMP6P1 RP11-1360M22.2 MTCO3P46 RP5-859I17.2 RP11-445P19.2 CDC50CP RP11-702M1.2
RP13-619I2.2 AC106883.1 RP11-101E19.7 RP11-113D19.9 MTND4LP21 TEX13A HLA-DPA2 MTND5P30 RP11-726G23.6 TSPY2 RP11-1217F2.18 BCL9P1 RP11-1003J3.1 MTND1P33 MTND3P8 RP11-439K3.4 SNX19P1 MTCO3P18 CYP2A7P1 DPRXP6 ACE3P FAM166AP6 GOLGA6L17P OR5B17 RP11-726G23.12
RP11-48O20.5 MTND3P9 VDAC1P13 ZKSCAN7P1 AC003958.6 AP001506.1 RP13-210D15.1 RP11-74M13.3 CTD-2272G21.1 KRT18P39 MTND2P39 RP11-386I14.2 CHRND PABPC1P5 RP11-787P24.4 AC079395.1 MTCO3P5 RPS15AP34 MTCO3P7 RP11-568A7.1 VN1R38P MTCO3P38 MTND2P7 OR2L1P MTND4P27
IGKV1OR2-118 AC008074.5 AC009286.1 RP11-95P9.1 OR2T34 CD7 RHAG AC013286.1 LYZL1 RP11-351O2.2 MAN1A2P1 LIN28AP2 RNF133 MTND5P27 MTCO3P43 MTND5P29 OR1C1 TRAJ41 CHIAP1 OR6C2 OR2M3 KIF4CP DAO PHB1P15 MTND2P31
RP1-281H8.3 RPS29P24 ACTG1P22 AC087163.2 TMPOP1 MTND2P20 MTCO2P29 DCST1 RP11-338I24.1 RP11-1059L18.1 SRY FCER2 RP1-92C4.1 GU182353.1 SPAM1 AC062016.2 ETF1P1 RUFY4 RP11-728L1.1 BPIFB6 MIX23P1 SPMAP2L AC073987.2 OTOP1 OR7E26P
RPL7P2 TSKS SH2D4B FARSBP1 MTCO1P45 FABP5P5 CTC-429C10.7 TMPRSS6 OR5AK3P AC068279.3 CYP46A4P OR6U2P RP11-379F4.1 GPR61 UBTFL10 GOLGA8CP SNN RP11-274E6.1 AC091304.1 CTD-2031P19.4 RPL41P5 LILRP2 MTND5P13 RP3-432I18.1 MTND3P13
HPGDS MARK2P13 EFL1P2 RP1-21O18.3 KNOP1P2 TSPY10 Z98941.1 RP11-64D22.1 AC111200.7 AC068134.10 FYTTD1P1 OR4A40P SPATA31F2P RBMY1HP RP11-191A15.1 MTND6P8 FAM90A27P TMEM97P2 RP11-666F17.2 OR2W1 OR7E111P MTCYBP5 MTCYBP23 MTND4P8 RP11-631M21.7
MTCO2P9 GAPT NKAIN3 OFD1P12Y DNAJC19P5 MRPS6P2 DLGAP2 DDX43P1 THPO RP11-93B21.1 MTCO1P1 AC005351.1 NOS2P4 CTU1 LIPF RP11-134C1.1 MTND3P3 LRFN5 POTEB BUD13P1 RP5-1100E15.4 OR7E7P GOLGA6L6 CTD-2272D18.2 VN1R17P
RNASE11 PROK1 UGT3A1 ZBED1P1 PABPC1P13 VN1R78P CXorf65 DDX18P5 LTA BCRP8 TPRX1 OR2T3 RP11-769N21.2 RP11-468N14.3 TRBV14 GXYLT1P4 LPCAT2BP MTATP6P25 RPL41P1 IGLV5-52 HLF RP11-382B18.5 TRGJP1 MTCYBP1 RP11-190A12.7
RP11-1275J23.3 RP11-1217F2.19 LY6G6C RP11-93M12.1 HNRNPA1P49 CCL22 TOMM22P2 AC140725.7 C1QTNF12 SGO1P2 RP11-104D21.1 SFRP5 RP11-574M7.2 RP11-163O19.11 RPL30P6 CTB-179I1.3 RAB28P4 RP5-964H19.4 OR6R1P HMGB1P17 SLC9A4 MTATP6P7 MTND5P32 RP11-13L2.1 IFNNP
DRGX MTND3P7 RP11-557C9.1 KAZN OR11I1P MTATP6P15 RP11-748L13.7 MTCO3P39 CTD-2535L24.2 MTCYBP29 RP6-127F18.2 PLG GNG10P1 RD3L ABCD1P5 HNRNPA1P1 ADGRF2P MTND5P19 PTGDR2 OR4N5 AC007064.22 AC073072.6 SDHCP3 MTND2P22 RP11-927P21.12
RP13-238N7.2 RP11-122G18.9 XXBAC-B562F10.11 TSSK4 TBC1D21 RP11-153M7.3 RP3-388N15.2 RP11-169D4.3 PABPC1P6 AFF2 TMEM215 SLC23A1 RP11-665E10.5 SSTR3 KIF22 KRTAP21-1 HLA-DRB7 MTND4P21 PLET1 OR5AQ1P FCRL6 RP4-724P12.1 RP11-289E15.1 MESTP2 RP11-438F14.10
